GO term: positive regulation of myoblast proliferation
Species: Gallus gallus
Database: Gene Ontology annotations
Description: Any process that activates or increases the frequency, rate or extent of myoblast proliferation.
Identifier: GO:2000288
Parent terms: is a positive regulation of cell population proliferation; is a regulation of myoblast proliferation
Regulates: positively regulates myoblast proliferation
Child terms with annotated genes: positive regulation of cardiac muscle myoblast proliferation (3)
Aspect: biological process
Evidence codes: IDA direct assay; IEA electronic annotation; IMP mutant phenotype

Genes annotated directly (3):
- ANKRD1 (ankyrin repeat domain 1): involved in, IMP (occurs in skeletal muscle myoblast) PMID:24644428
- MEGF10 (multiple EGF like domains 10): involved in, IEA
- PITX2 (paired like homeodomain 2): involved in, IDA PMID:19850024

Further genes annotated to more specific terms (3):
GATA6 ATF2 MEIS2
